Organism: Homo sapiens
Source: ChEA3 tissue library, lymphatic
Content: genes co-expressed with the factor in samples of this tissue

Co-expressed genes (300):
P2RX4, RFT1, CRACR2A, SUPT20H, DYM, NUP88, CIDECP1, RP11-468E2.4, USP39, PTDSS1, HDAC8, EXOC2, INTS9, TMEM39B, TBP, ARMC7, EIPR1, ZNF35, HYLS1, DCLRE1C, TIMM10B, HSH2D, NARF, TBC1D22B, ZNF530,
NFYC, MARS1, POLR2A, PSME3, ALG11, HIF1AN, KLHL18, C19orf47, ARPC2, TRAPPC11, DOCK2, ZNF234, HCFC1, INTS4, IL16, GIT2, POLH, AC013264.1, VPS33A, MOB3A, ECD, PTK2B, TRAF3IP2, SLC35D1, MYO1G,
AC096949.1, MED12, ZNF236, GAB3, TAPBP, TTF2, MTM1, SPDYE9, TMEM138, ZNF764, TRAFD1, ARHGEF6, MEI1, TRAIP, PCIF1, MED23, MAML1, GAPDHP61, ANKRD27, QNG1, ZNF250, MUL1, OXNAD1, POC1B, MAT2B,
TMEM234, SLC4A1AP, ARHGAP9, HEATR5B, TRIM21, SLC35G6, CEP72, CKLF-CMTM1, SPDYE11, TOE1, ZKSCAN8, IL32, CLEC16A, ARHGDIB, HPS3, TRNAU1AP, NCBP1, UQCC1, JMJD4, ZNF227, IRAK2, APBA3, NFRKB, AC254944.1, FUBP1,
UBE3B, ZNF654, ZNF687, TOR1AIP1, STAMBPL1, RAF1, RMC1, SPDYE8, RP11-927P21.7, RP11-449H3.3, CENPL, RAD51, RNF4, PIGO, TNPO3, SLC35F6, INPP5D, SMYD3, PSEN2, TOR2A, MISO1, TMC6, CCDC97, DCAF11, COX10,
MFNG, RAC2, ZNF221, ACTG1P11, ACTG1P2, RORC, TBC1D7, UBE2F, PSME1, ZNF45, PRELID2, HCFC2, NME6, DOLPP1, ACTBP7, TP53, PIGS, RP11-12M9.4, MAPKAPK3, CMTM1, FIP1L1, DPF2, SMG8, PPP2R5D, RNFT1,
VCF1, IRF5, EXOG, HERC2P10, PUSL1, PSD4, CSTPP1, NCR1, FNDC9, TMCO6, GBF1, TMEM94, DBF4B, TPP2, LPXN, POLR3E, HYAL3, TTC31, STK17B, TTLL5, BMAL1, UBR2, TANK, CDC45, SPICE1,
MAPRE2, ALKBH3, VTI1A, FBXO38, NSMCE2, PTPN7, ZNF235, DUSP18, TFIP11, SHPK, RP11-615J4.4, IMMT, ATAD2B, ARHGAP33, ZCCHC4, RP11-1074O12.1, RPUSD4, CTC-512J14.7, POGLUT2, TGOLN2, TBC1D31, TRMT2B, APOBEC3H, PYROXD2, CENPCP1,
RBL1, SELPLG, GOSR2, AP2B1, ZBP1, RP1-130H16.18, NME9, GOT2P3, KCNAB2, ZNF497, NRBP1, UNG, ATP5MF-PTCD1, DALRD3, REEP4, TYW1, SNX17, DPP4, ZNF16, CENPS-CORT, ACTBP14, ZNF852, KEAP1, FYCO1, SPDYE21,
NRM, CORO1A, ELOVL6, UMPS, PSMB2, TDP1, EDC3, NEMP2, LRR1, GPR68, COG2, CTD-2369P2.10, RPS6KA5, IL12RB1, TTLL4, SLC10A7, RP11-762I7.5, CIP2A, CD58, ANKRD44, GLE1, TAMM41, SLC37A1, FAM185BP, SRCAP,
TRAF6, WDR25, OTUB1, PIM2, SELENOS, GALNT4, DMC1, SCAMP3, STK10, ABHD13, ACAP1, UBIAD1, SCFD2, SPIN2A, DERL1, ZSCAN20, BST2, ZSCAN25, NCAPH2, ADAM19, NHEJ1, MARS2, SHMT1P1, KARS1P1, RNF6,
MUTYH, CD53, ACTR3, PRORP, ERCC6L, BORA, IGHEP2, RP11-295B17.6, STK26, POLR1B, FASLG, ESS2, OSTF1, MIER1, SAP130, IL26, PRMT2, HSPE1-MOB4, TXK, ABHD4, HUWE1, QTGAL, SCAPER, TEX30, TOR1A

Transcription factor: ZNF346 (zinc finger protein 346)
